Gene list: embryonic organ development (GO:0048568)
Species: Drosophila melanogaster
Database: FlyEnrichr library GO Biological Process 2018
Set type: genes annotated to a Gene Ontology biological process

Genes (30):
Zfrp8, Hmgcr, robo1, spo, qm, sd, CHES-1-like, Hand, Ggamma1, CG18528, betaggt-I, Chi, numb, srp, N, polo, robo2, CG43324, jumu, pon, tin, asrij, Dfd, pnr, tup,
lz, Sar1, H15, mid, sli
